NCOA3
Homo sapiens, miEAA, NPInter mature

microRNAs (52):
- hsa-miR-105-3p
- hsa-miR-106a-3p
- hsa-miR-106b-3p
- hsa-miR-130b-3p
- hsa-miR-148b-3p
- hsa-miR-17-3p
- hsa-miR-200b-3p
- hsa-miR-200c-3p
- hsa-miR-2052
- hsa-miR-20a-3p
- hsa-miR-20b-3p
- hsa-miR-21-3p
- hsa-miR-24-1-5p
- hsa-miR-24-2-5p
- hsa-miR-26a-1-3p
- hsa-miR-26a-2-3p
- hsa-miR-29a-3p
- hsa-miR-302a-3p
- hsa-miR-302b-3p
- hsa-miR-302c-3p
- hsa-miR-302d-3p
- hsa-miR-302e
- hsa-miR-3123
- hsa-miR-3125
- hsa-miR-372-3p
- hsa-miR-373-3p
- hsa-miR-4254
- hsa-miR-4266
- hsa-miR-4280
- hsa-miR-429
- hsa-miR-495-3p
- hsa-miR-512-3p
- hsa-miR-519d-3p
- hsa-miR-520a-3p
- hsa-miR-520b-3p
- hsa-miR-520c-3p
- hsa-miR-520d-3p
- hsa-miR-520e-3p
- hsa-miR-520f-3p
- hsa-miR-520g-3p
- hsa-miR-520h
- hsa-miR-526b-3p
- hsa-miR-544a
- hsa-miR-544b
- hsa-miR-561-3p
- hsa-miR-5688
- hsa-miR-576-3p
- hsa-miR-625-3p
- hsa-miR-744-3p
- hsa-miR-877-3p
- hsa-miR-922
- hsa-miR-93-3p
